Phenotype: Intermediate young adult onset
Species: Homo sapiens
Database: Human Phenotype Ontology gene annotations
Description: Onset of disease at an age of greater than or equal to 19 to under 25 years.
Identifier: HP:0025709
Parent terms: is a Young adult onset

Genes with this phenotype in their diseases (22):
- ATP6AP2 (ATPase H+ transporting accessory protein 2): X-linked parkinsonism-spasticity syndrome (OMIM:300911, 1/5)
- ATP7B (ATPase copper transporting beta): Wilson disease (OMIM:277900, 2/2)
- C14orf39 (chromosome 14 open reading frame 39): premature ovarian failure 18 (OMIM:619203, 1/1)
- CACNB4 (calcium voltage-gated channel auxiliary subunit beta 4): epilepsy, idiopathic generalized, susceptibility to, 9 (OMIM:607682, 1/6)
- CHRNA1 (cholinergic receptor nicotinic alpha 1 subunit): myasthenic syndrome, congenital, 1A, slow-channel (OMIM:601462, 1/4)
- CLN3 (CLN3 lysosomal/endosomal transmembrane protein, battenin): retinitis pigmentosa 101 (OMIM:621548, 1/10)
- ENG (endoglin): telangiectasia, hereditary hemorrhagic, type 1 (OMIM:187300, 1/1)
- FIG4 (FIG4 phosphoinositide 5-phosphatase): bilateral parasagittal parieto-occipital polymicrogyria (OMIM:612691, 1/6)
- GATA2 (GATA binding protein 2): monocytopenia with susceptibility to infections (OMIM:614172, 1/1)
- GRN (granulin precursor): neuronal ceroid lipofuscinosis 11 (OMIM:614706, 2/2)
- JAK2 (Janus kinase 2): polycythemia vera (OMIM:263300, 1/31)
- KCNJ11 (potassium inwardly rectifying channel subfamily J member 11): diabetes mellitus, transient neonatal, 3 (OMIM:610582, 2/4); maturity-onset diabetes of the young type 13 (OMIM:616329, 1/4)
- NDUFS2 (NADH:ubiquinone oxidoreductase core subunit S2): Leber Hereditary Optic Neuropathy, Autosomal Recessive  2 (OMIM:620569, 1/3)
- RNASEH1 (ribonuclease H1): progressive external ophthalmoplegia with mitochondrial DNA deletions, autosomal recessive 2 (OMIM:616479, 2/4)
- SCN4A (sodium voltage-gated channel alpha subunit 4): hypokalemic periodic paralysis, type 2 (OMIM:613345, 1/1)
- SLC12A5 (solute carrier family 12 member 5): epilepsy, idiopathic generalized, susceptibility to, 14 (OMIM:616685, 2/7)
- SLC22A12 (solute carrier family 22 member 12): hypouricemia, renal 1 (OMIM:220150, 1/2)
- SOST (sclerostin): sclerosteosis 1 (OMIM:269500, 1/1)
- SYNJ1 (synaptojanin 1): early-onset Parkinson disease 20 (OMIM:615530, 1/2)
- TP53 (tumor protein p53): choroid plexus papilloma (OMIM:260500, 1/1)
- TRNT1 (tRNA nucleotidyl transferase 1): retinitis pigmentosa and erythrocytic microcytosis (OMIM:616959, 1/3)
- YARS1 (tyrosyl-tRNA synthetase 1): Charcot-Marie-Tooth disease dominant intermediate C (OMIM:608323, 1/1)
